# FIP1L1 (factor interacting with PAPOLA and CPSF1) (part 4 of 5)

Organism: Homo sapiens
Source: GTRD 20.06
Method: at least one ChIP-seq meta-cluster of the factor in the promoter, -1000 to +100 bp from the transcription start site

Bound genes, continued:
MIPEP, MIPEPP3, MIPOL1, MIR100HG, MIR101-2, MIR1226, MIR1258, MIR1289-1, MIR1302-3, MIR130AHG, MIR132, MIR142HG, MIR150, MIR153-1, MIR1538, MIR17HG, MIR1915, MIR1915HG, MIR193B, MIR193BHG, MIR194-2HG, MIR199B, MIR210, MIR210HG, MIR2113HG,
MIR212, MIR219A1, MIR22HG, MIR301B, MIR3124, MIR3131, MIR3142HG, MIR3143, MIR3153, MIR3154, MIR3178, MIR3180-4, MIR3187, MIR3188, MIR3189, MIR3190, MIR3193, MIR3195, MIR3199-2, MIR320A, MIR320C1, MIR3613, MIR3621, MIR3622B, MIR3649,
MIR3659HG, MIR3661, MIR3663, MIR3678, MIR3680-1, MIR375, MIR378A, MIR378D2HG, MIR3912, MIR3913-1, MIR3936HG, MIR3939, MIR3944, MIR4258, MIR4292, MIR4296, MIR4309, MIR4449, MIR4453HG, MIR4466, MIR4470, MIR4479, MIR4482, MIR4505, MIR4512,
MIR4513, MIR4515, MIR4519, MIR4521, MIR4522, MIR4525, MIR4530, MIR4531, MIR4632, MIR4638, MIR4648, MIR4655, MIR4656, MIR4664, MIR4665, MIR4672, MIR4690, MIR4692, MIR4695, MIR4716, MIR4726, MIR4727, MIR4733, MIR4734, MIR4746,
MIR4748, MIR4749, MIR4754, MIR4757, MIR499B, MIR5087, MIR5091, MIR5188, MIR5189, MIR548AL, MIR548AS, MIR548AW, MIR548H2, MIR5588, MIR5695, MIR5696, MIR6068, MIR6075, MIR6077, MIR616, MIR6165, MIR618, MIR647, MIR659, MIR6715B,
MIR6720, MIR6726, MIR6737, MIR6776, MIR6781, MIR6790, MIR6803, MIR6815, MIR6821, MIR6841, MIR6853, MIR6855, MIR6864, MIR6865, MIR6868, MIR6892, MIR7-3, MIR7-3HG, MIR7111, MIR7155, MIR760, MIR762HG, MIR7845, MIR7974, MIR9-3HG,
MIR933, MIRLET7I, MIS12, MIS18A, MIS18BP1, MISFA, MISO1, MISP3, MITD1, MIX23, MIXL1, MKI67, MKKS, MKLN1, MKLN1-AS, MKNK1, MKNK2, MKRN1, MKRN2, MKRN3, MKS1, MLEC, MLF1, MLF1-DT, MLF2,
MLH1, MLLT1, MLLT10, MLLT6, MLST8, MLX, MLXIP, MLXIPL, MMAB, MMACHC, MMADHC, MMP11, MMP14, MMP17, MMP23B, MMP24OS, MMS19, MMS22L, MNAT1, MND1, MNMIP1, MNS1, MNT, MNX1, MOB1A,
MOB1B, MOB3A, MOB3B, MOB3C, MOB4, MOCOS, MOCS1, MOCS2, MOCS2-DT, MOCS3, MOGAT3, MOGS, MOK, MON1A, MON1B, MON2, MORC3, MORF4L1, MORF4L2, MORN1, MORN2, MORN5, MOSMO, MOSPD2, MOSPD3,
MOV10, MOV10L1, MPC1, MPC2, MPDU1, MPDU1-AS1, MPG, MPHOSPH10, MPHOSPH6, MPHOSPH8, MPHOSPH9, MPI, MPLKIP, MPND, MPP1, MPP2, MPRIP, MPST, MPV17, MPV17L, MPV17L2, MPZL1, MPZL2, MPZL3, MRAP2,
MRAS, MRC2, MRFAP1, MRFAP1L1, MRFAP1L2, MRGBP, MRGPRF-AS1, MRI1, MRM1, MRM2, MRM3, MRNIP, MRNIP-DT, MROH1, MROH5, MROH6, MROH8, MRPL1, MRPL10, MRPL11, MRPL12, MRPL14, MRPL15, MRPL16, MRPL17,
MRPL18, MRPL19, MRPL20, MRPL20-AS1, MRPL21, MRPL22, MRPL24, MRPL28, MRPL3, MRPL30, MRPL32, MRPL33, MRPL34, MRPL36, MRPL37, MRPL38, MRPL39, MRPL40, MRPL42, MRPL43, MRPL44, MRPL45, MRPL46, MRPL47, MRPL48,
MRPL49, MRPL50, MRPL51, MRPL52, MRPL53, MRPL54, MRPL55, MRPL58, MRPL9, MRPS10, MRPS11, MRPS12, MRPS14, MRPS15, MRPS16, MRPS17, MRPS18A, MRPS18B, MRPS18C, MRPS2, MRPS22, MRPS23, MRPS24, MRPS26, MRPS27,
MRPS28, MRPS30, MRPS30-DT, MRPS31, MRPS31P5, MRPS33, MRPS34, MRPS35, MRPS5, MRPS6, MRPS7, MRPS9, MRRF, MRS2, MRTFA, MRTFB, MRTO4, MSANTD2, MSANTD2-AS1, MSANTD3, MSANTD4, MSH2, MSH3, MSH4, MSH5,
MSH5-SAPCD1, MSH6, MSI1, MSI2, MSI2-AS1, MSL1, MSL2, MSL3, MSLN, MSMO1, MSMP, MSRA, MSRB1, MST1, MST1L, MSX1, MT-ATP6, MT-ATP8, MT-CO1, MT-CO3, MT-ND1, MT-ND2, MT-ND5, MT-TA, MT-TC,
MT-TI, MT-TK, MT-TL1, MT-TM, MT-TN, MT-TQ, MT-TS1, MT-TW, MT-TY, MT1E, MT1F, MT1G, MT2A, MTA1, MTA2, MTA3, MTAP, MTARC1, MTCH1, MTCH2, MTCL1, MTCL2, MTCO3P12, MTCP1, MTERF1,
MTERF2, MTERF3, MTERF4, MTF1, MTF2, MTFMT, MTFR1, MTFR1L, MTFR2, MTG1, MTG2, MTHFD1, MTHFD1L, MTHFD2L, MTHFR, MTHFS, MTHFSD, MTIF2, MTIF3, MTLN, MTMR10, MTMR12, MTMR14, MTMR2, MTMR4,
MTMR7, MTMR9, MTMR9LP, MTNAP1, MTND5P11, MTO1, MTOR, MTPN, MTR, MTRES1, MTREX, MTRF1L, MTRFR, MTRR, MTSS1, MTSS2, MTTP, MTUS1, MTUS1-DT, MTX1, MTX2, MUC1, MUC12, MUC3A, MUC4,
MUC6, MUCL3, MUL1, MUS81, MUTYH, MVB12A, MVD, MVK, MVP, MX1, MXD1, MXD3, MXD4, MXI1, MXRA7, MXRA8, MYADM, MYADML2, MYBBP1A, MYBL1, MYBL2, MYBPC1, MYBPC2, MYC, MYCBP,
MYCBP2, MYCBP2-AS1, MYCBPAP, MYCL, MYD88, MYDGF, MYG1, MYH10, MYH9, MYH9-DT, MYL11, MYL12A, MYL5, MYL6, MYL6B, MYLIP, MYNN, MYO10, MYO15B, MYO18A, MYO19, MYO1B, MYO1C, MYO1D, MYO1E,
MYO1F, MYO6, MYO7A, MYO9A, MYO9B, MYOM3, MYORG, MYPOP, MYRF, MYRIP, MYSM1, MZF1, MZT1, MZT2A, MZT2B, N4BP1, N4BP2, N4BP2L1, N4BP3, NAA16, NAA20, NAA25, NAA30, NAA35, NAA38,
NAA40, NAA50, NAA50P2, NAA60, NAA80, NAAA, NAALAD2, NAALADL2, NAB1, NAB2, NABP1, NABP2, NACA, NACA2, NACAD, NADK, NADK2, NADSYN1, NAE1, NAGA, NAGK, NAGLU, NAGPA, NAGPA-AS1, NAGS,
NAIF1, NALF1, NALT1, NAMPT, NAMPT-AS1, NANOS1, NANS, NAP1L1, NAP1L4, NAPA, NAPB, NAPEPLD, NAPG, NAPRT, NARF, NARF-AS2, NARS2, NASP, NAT10, NAT14, NAT8, NAT9, NAV1, NAV2, NAXE,
NBAS, NBEAL1, NBEAL2, NBN, NBPF1, NBPF11, NBPF15, NBPF26, NBPF3, NBR1, NBR2, NCAM1, NCAM1-AS2, NCAM2, NCAPD2, NCAPD3, NCAPG, NCAPG2, NCAPH, NCAPH2, NCBP1, NCBP2, NCBP2AS2, NCBP3, NCDN,
NCEH1, NCF4-AS1, NCK1, NCK1-DT, NCKAP1, NCKAP5L, NCKIPSD, NCLN, NCMAP, NCOA1, NCOA2, NCOA3, NCOA4, NCOA5, NCOA7, NCOR1, NCOR2, NCR1, NCR3LG1, NCS1, NDC1, NDC80, NDE1, NDEL1, NDFIP2,
NDFIP2-AS1, NDOR1, NDRG1, NDRG2, NDRG3, NDRG4, NDST1, NDST2, NDUFA10, NDUFA11, NDUFA12, NDUFA13, NDUFA2, NDUFA3, NDUFA5, NDUFA6, NDUFA6-DT, NDUFA7, NDUFA8, NDUFAB1, NDUFAF1, NDUFAF3, NDUFAF4, NDUFAF5, NDUFAF6,
NDUFAF7, NDUFAF8, NDUFB1, NDUFB10, NDUFB11, NDUFB2, NDUFB2-AS1, NDUFB3, NDUFB5, NDUFB7, NDUFB9, NDUFC1, NDUFC2, NDUFC2-KCTD14, NDUFS1, NDUFS2, NDUFS3, NDUFS5, NDUFS6, NDUFS7, NDUFS8, NDUFV1, NDUFV1-DT, NDUFV2, NDUFV2-AS1,
NDUFV3, NEAT1, NEBL, NECAB2, NECAB3, NECAP2, NECTIN2, NECTIN3, NEDD1, NEDD4, NEDD4L, NEDD9, NEIL1, NEIL2, NEIL3, NEK1, NEK10, NEK2, NEK3, NEK4, NEK5, NEK7, NEK8, NEK9, NELFA,
NELFB, NELFCD, NELFE, NEMP1, NEMP2, NEMP2-DT, NEO1, NEPRO-AS1, NET1, NETO2, NEU1, NEU3, NEU4, NEURL2, NEURL3, NEURL4, NEXN, NF1, NF2, NFASC, NFAT5, NFATC1, NFATC2, NFATC2IP, NFATC3,
NFATC4, NFE2, NFE2L1, NFE2L1-DT, NFE2L2, NFE2L3, NFIA, NFIB, NFIC, NFIL3, NFIX, NFKB1, NFKB2, NFKBIA, NFKBIB, NFKBID, NFKBIL1, NFKBIZ, NFRKB, NFS1, NFU1, NFX1, NFXL1, NFYA, NFYB,
NFYC, NGDN, NGEF, NGFR, NGLY1, NGRN, NHEJ1, NHERF1, NHERF2, NHLRC1, NHLRC3, NHP2, NHSL1, NHSL3, NIBAN2, NIBAN3, NICN1, NICOL1, NID1, NIFK, NIFK-AS1, NIN, NINL, NIP7, NIPA1,
NIPA2, NIPAL3, NIPBL, NIPSNAP1, NIPSNAP2, NIPSNAP3B, NIT1, NKAIN1, NKAIN4, NKAP, NKAPD1, NKAPP1, NKD1, NKIRAS1, NKIRAS2, NKPD1, NKRF, NKTR, NKX2-1, NKX2-5, NKX3-2, NLE1, NLGN1, NLGN2, NLN,
NLRC4, NLRP14, NLRX1, NMB, NMD3, NME1, NME1-NME2, NME2, NME3, NME4, NME6, NME9, NMNAT1, NMNAT3, NMRAL1, NMRK1, NMRK2, NMT2, NMUR1, NNT, NOA1, NOB1, NOC2L, NOC3L, NOC4L,
NOCT, NOD1, NOD2, NODAL, NOG, NOL10, NOL11, NOL12, NOL3, NOL4, NOL4L, NOL7, NOL8, NOL9, NOM1, NONO, NOP14, NOP16, NOP2, NOP35P1, NOP53, NOP56, NOP58, NOP9, NOPCHAP1,
NORAD, NOS3, NOSIP, NOTUM, NOX5, NOXA1, NOXO1, NPAS1, NPAS2, NPAT, NPB, NPC1, NPC2, NPDC1, NPHP1, NPHP3, NPHP3-AS1, NPHP4, NPHS1, NPIPB2, NPL, NPLOC4, NPM1, NPPB, NPR2,
NPRL2, NPRL3, NPTN, NPTX1, NPW, NQO1, NQO1-DT, NQO2, NQO2-AS1, NR1D1, NR1D2, NR1H2, NR1H3, NR2C1, NR2C2, NR2E1, NR2F1, NR2F1-AS1, NR2F2, NR2F6, NR3C1, NR3C2, NR4A1, NR4A2, NR4A3,
NR5A1, NR6A1, NRAS, NRAV, NRBP1, NRBP2, NRDC, NRDE2, NREP, NRF1, NRIP1, NRL, NRM, NRN1, NRN1L, NRP1, NRP2, NRROS, NRSN2, NRSN2-AS1, NRXN2, NSA2, NSD2, NSD3, NSDHL,
NSFL1C, NSL1, NSMAF, NSMCE1, NSMCE1-DT, NSMCE2, NSMCE3, NSMCE4A, NSMF, NSRP1, NSUN2, NSUN3, NSUN4, NSUN5, NSUN6, NT5C, NT5C2, NT5C3A, NT5DC2, NT5DC3, NT5DC4, NT5E, NTAN1, NTAQ1, NTHL1,
NTMT1, NTNG1, NTNG2, NTPCR, NTRK1, NUAK2, NUB1, NUBP1, NUBP2, NUBPL, NUCB2, NUCLEOLIN, NUDC, NUDCD2, NUDCD3, NUDT1, NUDT16, NUDT16-DT, NUDT16L1, NUDT17, NUDT18, NUDT19, NUDT19P4, NUDT22, NUDT3,
NUDT4, NUDT5, NUDT6, NUDT7, NUDT8, NUDT9, NUF2, NUFIP2, NUMA1, NUMBL, NUP107, NUP133, NUP153, NUP155, NUP160, NUP188, NUP205, NUP210, NUP214, NUP35, NUP37, NUP42, NUP43, NUP50, NUP50-DT,
NUP54, NUP58, NUP62, NUP85, NUP88, NUP93, NUP93-DT, NUP98, NUPR1, NUS1, NUSAP1, NUTF2, NUTM2A-AS1, NUTM2B-AS1, NVL, NXF1, NXN, NXPE3, NXPH1, NXT2, NYAP1, OAF, OARD1, OAT, OAZ1,
OAZ2, OAZ3, OBSCN, OBSCN-AS1, OBSL1, OCEL1, OCIAD1, OCLN, OCRL, ODAD1, ODAD2, ODAD3, ODAD4, ODC1, ODF2, ODR4, OFD1, OGA, OGDH, OGDHL, OGFOD1, OGFOD2, OGFOD3, OGFR, OGT,
OIP5, OIP5-AS1, OLA1, OLFM2, OLFML2B, OLMALINC, OMA1, OPA1, OPA3, OPLAH, OPN3, OPRL1, OPTN, OR11Q1P, ORAI2, ORAI3, ORC1, ORC2, ORC3, ORC4, ORC5, ORC6, ORM1, ORMDL1, ORMDL2,
ORMDL3, OS9, OSBP2, OSBPL10, OSBPL11, OSBPL3, OSBPL5, OSBPL7, OSBPL8, OSBPL9, OSCAR, OSCP1, OSER1, OSER1-DT, OSGEP, OSGEPL1, OSGEPL1-AS1, OSGIN1, OSGIN2, OSMR, OSR1, OSR2, OSTF1, OSTM1, OTOA,
OTOP2, OTUB1, OTUD1, OTUD3, OTUD4, OTUD5, OTUD6B, OTUD6B-AS1, OTUD7B, OTULIN, OTULIN-DT, OTX1, OVCA2, OVGP1, OXA1L, OXA1L-DT, OXCT1, OXLD1, OXNAD1, OXSM, OXSR1, OXTR, P2RX2, P2RX4, P2RX6,
P2RY6, P3H1, P3H4, P4HA1, P4HB, PA2G4, PAAF1, PABIR1, PABIR2, PABIR3, PABPC1, PABPC1L, PABPC4, PABPN1, PACC1, PACRG, PACRG-AS1, PACS1, PACS2, PACSIN2, PACSIN3, PAF1, PAFAH1B2, PAFAH2, PAH,
PAICS, PAIP1, PAIP2, PAK1, PAK1IP1, PAK2, PAK4, PALB2, PALLD, PALM3, PALS1, PALS2, PAM, PAM16, PAN2, PAN3, PANK1, PANK1-AS1, PANK2, PANK3, PANK4, PANX1, PAOX, PAPOLA, PAPOLG,
PAPSS1, PAQR3, PAQR4, PAQR8, PAQR9, PAQR9-AS1, PARAIL, PARD6A, PARD6B, PARG, PARGP1, PARK7, PARL, PARN, PARP1, PARP10, PARP12, PARP14, PARP16, PARP2, PARP3, PARP6, PARP9, PARPBP, PARS2,
PASK, PATL1, PATL1-DT, PATL2, PATZ1, PAWR, PAWRP1, PAX6, PAX8, PAX8-AS1, PAX9, PAXBP1, PAXBP1-AS1, PAXIP1, PAXIP1-DT, PBK, PBRM1, PBX2, PBX3, PBX4, PC, PCAT7, PCBD2, PCBP1, PCBP1-AS1,
PCBP2, PCBP4, PCCA, PCCB, PCDH9, PCED1A, PCED1B, PCF11, PCGF1, PCGF2, PCGF3, PCGF3-AS1, PCGF5, PCGF6, PCID2, PCIF1, PCK1, PCK2, PCLAF, PCM1, PCMT1, PCMTD2, PCNA, PCNP, PCNT,
PCNX1, PCOLCE, PCOLCE-AS1, PCOLCE2, PCSK4, PCSK6, PCSK7, PCTP, PCYOX1, PCYT1A, PCYT2, PDAP1, PDCD10, PDCD2, PDCD2L, PDCD4, PDCD5, PDCD6, PDCD6IP, PDCL2, PDCL3, PDE11A, PDE2A, PDE2A-AS1, PDE4A,
PDE4C, PDE4DIPP6, PDE5A, PDE6D, PDE7A, PDE8A, PDF, PDGFA, PDGFA-DT, PDGFC, PDGFRB, PDHA1, PDHB, PDHX, PDIA3, PDIA4, PDIA5, PDIA6, PDIK1L, PDK1, PDK2, PDK3, PDK4, PDLIM1, PDLIM3,
PDLIM5, PDLIM7, PDP1, PDPK1, PDPR2P, PDRG1, PDS5A, PDS5B, PDSS1, PDSS2, PDXDC1, PDXDC2P, PDXDC2P-NPIPB14P, PDXK, PDYN-AS1, PDZD11, PDZD2, PDZD7, PDZD8, PDZD9, PEA15, PEAK1, PEAK3, PEAR1, PEBP4,
PECAM1, PECR, PEDS1, PEDS1-UBE2V1, PEF1, PEG10, PEG3, PELATON, PELI1, PELI2, PELI3, PELO, PELO-AS1, PELP1, PELP1-DT, PEMT, PEPD, PER1, PER2, PER3, PERM1, PERP, PET100, PET117, PEX1,
PEX10, PEX11B, PEX11G, PEX12, PEX13, PEX14, PEX16, PEX2, PEX26, PEX3, PEX5, PEX6, PFDN2, PFDN4, PFDN6, PFKFB2, PFKFB3, PFKFB3-AS1, PFKFB4, PFKL, PFKM, PFKP, PFN1, PFN4, PGAM5,
PGAP1, PGAP2, PGAP3, PGAP4, PGAP6, PGBD1, PGBD2, PGBD4, PGBD5, PGC, PGCKA1, PGD, PGF, PGGHG, PGGT1B, PGK1, PGLS, PGLS-DT, PGM2, PGM2L1, PGM3, PGP, PGRMC1, PGRMC2, PGS1,
PHACTR2, PHACTR4, PHAF1, PHAX, PHB1, PHB2, PHC2, PHC3, PHETA1, PHF1, PHF10, PHF11, PHF12, PHF13, PHF14, PHF19, PHF20, PHF20L1, PHF21A, PHF23, PHF3, PHF7, PHF8, PHIP, PHKA1,
PHKA2, PHKB, PHKG2, PHLDA2, PHLDB1, PHLDB3, PHLPP1, PHLPP2, PHOSPHO1, PHOSPHO2, PHOX2B, PHOX2B-AS1, PHPT1, PHTF1, PHTF2, PHYH, PHYHD1, PHYHIPL, PHYKPL, PI4KA, PI4KB, PIANP, PIAS1, PIAS2, PIAS3,
PIAS4, PIBF1, PICALM, PICART1, PIDD1, PIERCE1, PIERCE2, PIEZO1, PIF1, PIGB, PIGBOS1, PIGC, PIGG, PIGH, PIGL, PIGO, PIGO-AS1, PIGP, PIGQ, PIGS, PIGT, PIGU, PIGV, PIGW, PIGX,
PIGZ, PIH1D1, PIH1D2, PIK3AP1, PIK3C2A, PIK3C2B, PIK3CA, PIK3CA-DT, PIK3IP1, PIK3R1, PIK3R2, PIK3R3, PIK3R4, PIK3R5, PIKFYVE, PILRA, PIM1, PIM2, PIM3, PIMREG, PIN1, PIN1-DT, PIN4, PINK1, PINX1,
PIP4K2A, PIP4K2B, PIP4K2C, PIP4P1, PIP4P2, PIP5K1A, PIP5K1B, PIP5KL1, PIPOX, PISD, PITHD1, PITPNA, PITPNA-AS1, PITPNB, PITPNC1, PITPNM1, PITPNM2, PITPNM3, PITRM1, PITX1, PITX1-AS1, PITX3, PIWIL1, PIWIL4, PJA2,
PJVK, PKD1, PKD1L2, PKD1P6, PKD2, PKD2L2, PKDCC, PKIB, PKIG, PKLR, PKM, PKMYT1, PKN1, PKN2, PKN3, PKNOX1, PKP3, PKP4, PLA2G12A, PLA2G15, PLA2G4C, PLA2G4D, PLA2G4E-AS1, PLA2G6, PLAA,
PLAG1, PLAGL1, PLAGL2, PLAT, PLAU, PLBD1, PLBD1-AS1, PLBD2, PLCB2, PLCB4, PLCD1, PLCD3, PLCG1, PLCG1-AS1, PLCH1, PLCH2, PLCXD1, PLD1, PLD3, PLD4, PLD6, PLEC, PLEKHA3, PLEKHA6, PLEKHA7,
PLEKHA8, PLEKHA8P1, PLEKHB1, PLEKHB2, PLEKHF2, PLEKHG2, PLEKHG4, PLEKHG5, PLEKHG6, PLEKHH1, PLEKHH2, PLEKHH3, PLEKHJ1, PLEKHM1, PLEKHM1P1, PLEKHM3, PLEKHN1, PLGRKT, PLIN2, PLIN3, PLIN5, PLK1, PLK3, PLK4, PLK5,
PLLP, PLOD1, PLOD2, PLOD3, PLPBP, PLPP3, PLPP5, PLPPR2, PLPPR3, PLRG1, PLS1, PLSCR1, PLSCR3, PLTP, PLVAP, PLXDC1, PLXDC2, PLXNA2, PLXNC1, PMAIP1, PMEL, PMF1, PMF1-BGLAP, PML, PMP22,
PMPCA, PMPCB, PMS1, PMS2, PMS2CL, PMS2P3, PMS2P4, PNCK, PNKD, PNKP, PNLDC1, PNMA1, PNMA8A, PNMT, PNN, PNP, PNPLA2, PNPLA3, PNPLA6, PNPLA7, PNPLA8, PNPO, PNPT1, PNRC1, PNRC1-DT,
PNRC2, POC1A, PODNL1, PODXL, POFUT1, POFUT2, POFUT3, POFUT4, POGK, POGLUT1, POGLUT2, POGLUT3, POGZ, POLA1, POLA2, POLB, POLD1, POLD2, POLD3, POLD4, POLDIP2, POLDIP3, POLE, POLE2, POLE3,
POLE4, POLG, POLG2, POLH, POLI, POLK, POLL, POLM, POLN, POLR1A, POLR1B, POLR1C, POLR1E, POLR1F, POLR1G, POLR1H, POLR1HASP, POLR2B, POLR2C, POLR2D, POLR2E, POLR2F, POLR2H, POLR2I, POLR2J3-UPK3BL2,
POLR2J4, POLR2K, POLR2L, POLR2M, POLR3B, POLR3C, POLR3D, POLR3E, POLR3F, POLR3G, POLR3GL, POLR3H, POLR3K, POLRMT, POM121, POM121C, POMGNT1, POMGNT2, POMK, POMP, POMT1, POMT2, POMZP3, PON2, POP1,
POP4, POP5, POP7, POR, POT1, POU2AF1, POU2AF3, POU2F1, POU2F2, POU2F3, POU3F1, POU4F1, POU6F1, POU6F2, POU6F2-AS1, PPA1, PPA2, PPAN, PPAN-P2RY11, PPARA, PPARD, PPARG, PPAT, PPCDC, PPCS,
PPDPF, PPEF1, PPFIA1, PPFIA3, PPFIBP1, PPHLN1, PPIA, PPIB, PPIC, PPID, PPIEL, PPIF, PPIG, PPIH, PPIL2, PPIL3, PPIL4, PPIL6, PPIP5K2, PPL, PPM1A, PPM1B, PPM1D, PPM1E, PPM1F,
PPM1H, PPM1K, PPM1K-DT, PPM1L, PPM1N, PPME1, PPOX, PPP1CA, PPP1CB, PPP1CC, PPP1R10, PPP1R11, PPP1R12A, PPP1R12A-AS1, PPP1R13B, PPP1R13B-DT, PPP1R13L, PPP1R14A, PPP1R14B, PPP1R14B-AS1, PPP1R15B, PPP1R16A, PPP1R18, PPP1R2, PPP1R21,
PPP1R26, PPP1R26-AS1, PPP1R35, PPP1R35-AS1, PPP1R36, PPP1R37, PPP1R3B, PPP1R3C, PPP1R3D, PPP1R3E, PPP1R7, PPP1R8, PPP1R9B, PPP2CA, PPP2CB, PPP2R1B, PPP2R2A, PPP2R2D, PPP2R3B, PPP2R5A, PPP2R5B, PPP2R5C, PPP2R5D, PPP3CA, PPP3CA-DT,
PPP3CB-AS1, PPP3CC, PPP3R1, PPP4C, PPP4R1, PPP4R2, PPP4R3A, PPP4R3B, PPP4R3B-DT, PPP4R4, PPP5C, PPP5D1P, PPP6C, PPP6R1, PPP6R3, PPT1, PPT2, PPT2-EGFL8, PPTC7, PPWD1, PRADC1, PRADX, PRAG1, PRAME, PRAME-AS,
PRANCR, PRAP1, PRC1, PRCC, PRCD, PRCP, PRDM1, PRDM10, PRDM10-DT, PRDM11, PRDM13, PRDM15, PRDM16, PRDM2, PRDM4, PRDX1, PRDX2, PRDX5, PRDX6, PREB, PRECSIT, PRELID1, PRELID1P7, PRELID2, PRELID3A,
PRELID3B, PREP, PREPL, PREX1, PRH1, PRH1-PRR4, PRICKLE1, PRICKLE3, PRIM1, PRIMPOL, PRKAA1, PRKAA2, PRKAB1, PRKAB1-AS1, PRKAB2, PRKACA, PRKACB, PRKAG1, PRKAG2, PRKAR1A, PRKAR1B, PRKAR1B-AS1, PRKAR2A, PRKAR2A-AS1, PRKAR2B,
PRKCA, PRKCB, PRKCD, PRKCE, PRKCG, PRKCH, PRKCQ, PRKCQ-AS1, PRKCSH, PRKCZ, PRKCZ-DT, PRKD1, PRKD2, PRKD3, PRKD3-DT, PRKDC, PRKN, PRKRA, PRKRIP1, PRLR, PRM2, PRM3, PRMT1, PRMT2, PRMT2IP,
PRMT3, PRMT5, PRMT5-DT, PRMT7, PRMT9, PRNP, PROC, PROCR, PRODH2, PRODHLP, PROKR1, PRORP, PRORSD1P, PROS1, PROSER1, PROSER2, PROSER3, PROX1, PROX1-AS1, PROX2, PROZ, PRP4K, PRPF18, PRPF19, PRPF3,
PRPF31, PRPF38B, PRPF39, PRPF39-DT, PRPF40A, PRPF40B, PRPF6, PRPF8, PRPS1, PRPS2, PRPSAP1, PRR11, PRR12, PRR14, PRR14L, PRR15, PRR29, PRR29-AS1, PRR3, PRR4, PRR7, PRRC1, PRRC2A, PRRC2B, PRRC2C,
PRRT1, PRRT1B, PRRT2, PRRT3, PRRT3-AS1, PRRT4, PRRX2-AS1, PRSS12, PRSS21, PRSS23, PRSS27, PRSS30P, PRSS36, PRSS41, PRSS53, PRSS8, PRTG, PRUNE1, PRXL2A, PRXL2B, PRXL2C, PSAP, PSAPL1, PSCA, PSD,
PSD4, PSEN1, PSEN2, PSENEN, PSIP1, PSMA1, PSMA2, PSMA3, PSMA4, PSMA5, PSMA6, PSMA7, PSMB10, PSMB3, PSMB4, PSMB5, PSMB6, PSMB7, PSMB9, PSMC1, PSMC2, PSMC3, PSMC3IP, PSMC4, PSMC5,
PSMD1, PSMD11, PSMD12, PSMD13, PSMD14, PSMD14-DT, PSMD2, PSMD3, PSMD4, PSMD5, PSMD6, PSMD7, PSMD7-DT, PSMD8, PSMD9, PSME1, PSME2, PSME3, PSME3IP1, PSMF1, PSMG1, PSMG2, PSMG3, PSMG3-AS1, PSMG4,
PSORS1C1, PSPC1, PSPH, PSRC1, PSTK, PSTPIP2, PTAR1, PTBP1, PTBP3, PTCD1, PTCD3, PTCH1, PTCH2, PTDSS1, PTDSS2, PTEN, PTENP1, PTENP1-AS, PTGDS, PTGER1, PTGER3, PTGER4, PTGES2, PTGES2-DT, PTGES3,
PTGES3L, PTGES3L-AARSD1, PTGFRN, PTGR1, PTH2, PTH2R, PTHLH, PTK2, PTK2B, PTK6, PTK7, PTMA, PTN, PTOV1, PTP4A2, PTP4A3, PTPA, PTPDC1, PTPMT1, PTPN1, PTPN11, PTPN12, PTPN13, PTPN18, PTPN2,
PTPN21, PTPN23, PTPN23-DT, PTPN4, PTPN5, PTPN6, PTPN7, PTPN9, PTPRA, PTPRB, PTPRCAP, PTPRD, PTPRD-DT, PTPRH, PTPRK, PTPRN, PTPRN2, PTPRS, PTPRT-DT, PTPRU, PTRHD1, PTS, PTTG1, PTTG1IP, PUF60,
PUM1, PUM2, PUM3, PURA, PURB, PURG, PUS1, PUS10, PUS3, PUSL1, PVR, PWP1, PWWP2A, PWWP2B, PWWP3A, PXDC1, PXK, PXMP2, PXN-AS1, PXT1, PXYLP1, PYCR1, PYCR2, PYCR3, PYGB,
PYGL, PYGM, PYGO2, PYM1, PYROXD1, PYROXD2, PYY, QARS1, QDPR, QKI, QNG1, QPCTL, QRICH1, QRSL1, QSER1, QTGAL, QTMAN, QTRT1, R3HCC1, R3HCC1L, R3HDM1, R3HDM2, R3HDM2-DT, R3HDM4, R3HDML-AS1,
RAB10, RAB11A, RAB11B, RAB11B-AS1, RAB11FIP1, RAB11FIP3, RAB11FIP5, RAB14, RAB15, RAB17, RAB17-DT, RAB18, RAB1A, RAB1B, RAB20, RAB21, RAB22A, RAB23, RAB24, RAB26, RAB27A, RAB29, RAB2A, RAB2B, RAB31,
RAB32, RAB33B, RAB33B-AS1, RAB34, RAB35, RAB35-AS1, RAB36, RAB37, RAB39A, RAB3A, RAB3D, RAB3IL1, RAB3IP, RAB3IP-DT, RAB40B, RAB40C, RAB43, RAB44, RAB4A, RAB4A-AS1, RAB4B, RAB5A, RAB5B, RAB5C, RAB5IF,
RAB6A, RAB7A, RAB8A, RAB8B, RAB9A, RABEP1, RABEP2, RABEPK, RABGAP1, RABGAP1L, RABGAP1L-DT, RABGEF1, RABGGTA, RABGGTB, RABIF, RABL2A, RABL2B, RABL6, RAC1, RAC3, RACGAP1, RACK1, RAD1, RAD17, RAD18,
RAD21, RAD21-AS1, RAD23A, RAD23B, RAD50, RAD51B, RAD51C, RAD51D, RAD52, RAD54B, RAD9A, RAD9B, RAE1, RAET1G, RAET1K, RAF1, RAG1, RAI1, RAI14, RALA, RALB, RALBP1, RALGAPA1, RALGAPA2, RALGAPB,
RALGDS, RALGPS2, RALY, RAMP1, RAN, RANBP1, RANBP10, RANBP2, RANBP3, RANBP3-DT, RANBP6, RANBP9, RANGAP1, RAP1A, RAP1B, RAP1GAP, RAP1GDS1, RAP2A, RAP2B, RAP2C, RAP2C-AS1, RAPGEF1, RAPGEF2, RAPGEF3, RAPGEFL1,
RAPH1, RARA, RARG, RARS1, RARS2, RASA1, RASA2, RASAL2, RASAL2-AS1, RASAL3, RASD1, RASGEF1A, RASGEF1C, RASIP1, RASL11A, RASL12, RASSF1, RASSF1-AS1, RASSF3, RASSF3-AS1, RASSF4, RASSF5, RASSF6, RASSF7, RB1,
RB1-DT, RB1CC1, RBAK, RBAK-RBAKDN, RBAKDN, RBBP4, RBBP6, RBBP7, RBBP8, RBBP9, RBCK1, RBFA, RBIS, RBKS, RBL1, RBL2, RBM10, RBM12, RBM12B, RBM12B-DT, RBM15, RBM15-AS1, RBM15B, RBM17, RBM18,
RBM19, RBM20, RBM22, RBM25, RBM27, RBM27-POU4F3, RBM28, RBM3, RBM33, RBM33-DT, RBM34, RBM38, RBM39, RBM4, RBM42, RBM45, RBM48, RBM4B, RBM6, RBM7, RBMS1, RBMX, RBMXL1, RBP5, RBPJ,
RBPJL, RBPMS, RBSN, RBX1, RC3H2, RCBTB1, RCBTB2, RCC1, RCC2, RCC2-AS1, RCCD1, RCE1, RCHY1, RCL1, RCN1, RCN2, RCN3, RCOR1, RCOR2, RCOR3, RCSD1, RDH10, RDH10-AS1, RDH13, RDM1,
RDM1P5, RDX, REC8, RECQL, RECQL4, RECQL5, REDIC1, REEP5, REEP6, REL, REL-DT, RELA, RELL1, RELL2, RELN, RELT, REN, REPIN1, REPIN1-AS1, REPS1, RER1, RERE, RERG, RESF1, RESP18,
REST, RETREG2, RETREG3, RETSAT, REV1, REV3L, REX1BD, REXO1, REXO2, REXO4, REXO5, RFC1, RFC2, RFC5, RFESD, RFFL, RFK, RFNG, RFT1, RFWD3, RFX1, RFX2, RFX3, RFX5, RFX5-AS1,
RFXANK, RFXAP, RGL1, RGL2, RGL3, RGMA, RGMB, RGMB-AS1, RGN, RGP1, RGS10, RGS12, RGS14, RGS16, RGS19, RGS2, RGS20, RGS22, RGS3, RGS5, RGS9, RGS9BP, RHBDD1, RHBDD2, RHBDD3,
RHBDF1, RHBDF2, RHBDL1, RHBG, RHCE, RHEB, RHNO1, RHOA, RHOB, RHOBTB1, RHOBTB2, RHOBTB2-AS1, RHOBTB3, RHOC, RHOF, RHOG, RHOJ, RHOQ, RHOT1, RHOT2, RHOV, RIBC1, RIC1, RIC8A, RIC8B,
RICTOR, RIDA, RIF1, RIGI, RILP, RILPL1, RIMKLB, RIMOC1, RIN1, RING1, RINT1, RIOK1, RIOK3, RIOX1, RIOX2, RIPK1, RIPK2, RIPK4, RIPOR1, RIPOR3, RIT1, RITA1, RLF, RLIG1, RLIM,
RMC1, RMDN1, RMDN2, RMDN3, RMI1, RMI2, RMND1, RMND5A, RMND5B, RMP24, RMP64, RMRP, RN7SKP114, RN7SKP117, RN7SKP175, RN7SKP213, RN7SKP92, RN7SL1, RN7SL141P, RN7SL160P, RN7SL197P, RN7SL2, RN7SL310P, RN7SL471P, RN7SL472P,
RN7SL521P, RN7SL525P, RN7SL653P, RN7SL774P, RN7SL784P, RN7SL832P, RNA5S12, RNA5SP146, RNA5SP155, RNA5SP158, RNA5SP18, RNA5SP21, RNA5SP283, RNA5SP296, RNA5SP378, RNA5SP40, RNA5SP446, RNA5SP448, RNA5SP488, RNA5SP528, RNA5SP85, RNASEH1, RNASEH1-DT, RNASEH2A, RNASEH2B,
RNASEH2C, RNASEK, RNASEK-C17orf49, RND2, RNF10, RNF11, RNF111, RNF113A, RNF114, RNF115, RNF122, RNF123, RNF126, RNF130, RNF138, RNF139, RNF139-DT, RNF14, RNF141, RNF144B, RNF146, RNF149, RNF14P3, RNF150, RNF157,
RNF157-AS1, RNF166, RNF167, RNF168, RNF170, RNF181, RNF183, RNF187, RNF19A, RNF19B, RNF20, RNF207, RNF208, RNF213, RNF213-AS1, RNF214, RNF216, RNF216P1, RNF217, RNF220, RNF223, RNF225, RNF227, RNF24, RNF25,
RNF26, RNF31, RNF32, RNF32-DT, RNF34, RNF38, RNF39, RNF4, RNF40, RNF44, RNF6, RNF7, RNF8, RNFT1, RNFT1-DT, RNFT2, RNGTT, RNH1, RNMT, RNPC3-DT, RNPEP, RNPEPL1, RNU1-2, RNU1-38P, RNU12,
RNU2-17P, RNU2-37P, RNU4-1, RNU4-2, RNU4ATAC, RNU5A-1, RNU5E-1, RNU5F-1, RNU6-1, RNU6-1251P, RNU6-194P, RNU6-2, RNU6-225P, RNU6-237P, RNU6-395P, RNU6-7, RNU6-8, RNU6-823P, RNU6-9, RNU6-92P, RNU6-951P, RNU6-993P, RNU6ATAC, RNU7-1, RNU7-113P,
RNU7-160P, RNU7-169P, RNU7-27P, RNU7-95P, RNVU1-14, RNVU1-15, RNVU1-2, RNVU1-21, RNVU1-3, RNVU1-4, RNY1, RO60, ROBO1, ROBO3, ROCK1, ROCK1P1, ROCK2, ROGDI, ROM1, ROMO1, ROPN1L, ROR1, ROR2, RORA-AS1, RP2,
RPA1, RPA2, RPA3, RPAIN, RPAP1, RPAP3, RPF2, RPGR, RPGRIP1, RPGRIP1L, RPH3AL, RPIA, RPL10, RPL10A, RPL11, RPL12, RPL13, RPL13A, RPL13P2, RPL13P5, RPL14, RPL15, RPL17, RPL17-C18orf32, RPL18,
RPL18A, RPL19, RPL19P11, RPL21, RPL21P1, RPL21P122, RPL21P67, RPL22, RPL22L1, RPL23, RPL23A, RPL23AP12, RPL23AP5, RPL23AP7, RPL23AP79, RPL23AP82, RPL24, RPL26, RPL26L1, RPL26L1-AS1, RPL27, RPL27A, RPL28, RPL29, RPL3,
RPL31, RPL31P16, RPL32, RPL34, RPL34-DT, RPL35A, RPL35P5, RPL36, RPL36A, RPL36A-HNRNPH2, RPL36AL, RPL37, RPL37A, RPL37A-DT, RPL38, RPL39, RPL39L, RPL3L, RPL41, RPL5, RPL6, RPL6P25, RPL7, RPL7A, RPL7L1,
RPL7L1P21, RPL8, RPL9, RPL9P14, RPLP0, RPLP0P3, RPLP1, RPLP2, RPN1, RPN2, RPP14, RPP25L, RPP38, RPP38-DT, RPP40, RPPH1, RPRD1B, RPRD2, RPRM, RPS10, RPS10-NUDT3, RPS11, RPS11P5, RPS12, RPS12P6,
RPS13, RPS14, RPS15, RPS15A, RPS15AP15, RPS16, RPS16P6, RPS17, RPS18, RPS18P3, RPS19, RPS19BP1, RPS2, RPS20, RPS21, RPS23, RPS24, RPS25, RPS26, RPS27, RPS27A, RPS27AP4, RPS27L, RPS27P28, RPS28,
RPS29, RPS2P1, RPS3, RPS3A, RPS4X, RPS4XP16, RPS5, RPS6, RPS6KA1, RPS6KA2, RPS6KA3, RPS6KA4, RPS6KA5, RPS6KB1, RPS6KB2, RPS6KC1, RPS6P1, RPS7, RPS8, RPS9, RPSA, RPSAP31, RPSAP54, RPTOR, RPUSD1,
RPUSD2, RPUSD3, RPUSD4, RRAD, RRAGA, RRAGB, RRAGC, RRAGC-DT, RRAS, RRAS2, RRBP1, RREB1, RRM1, RRM2, RRM2B, RRN3, RRP1, RRP15, RRP1B, RRP36, RRP7A, RRP7BP, RRP8, RRP9, RRS1,
RRS1-DT, RSAD1, RSAD2, RSBN1, RSBN1L, RSF1, RSL1D1, RSL24D1, RSPH1, RSPH1-DT, RSPH14, RSPH3, RSPH6A, RSPH9, RSPRY1, RSRC1, RSRC2, RSRP1, RSU1, RTBDN, RTCA, RTCB, RTEL1, RTEL1-TNFRSF6B, RTF1,
RTF2, RTKN, RTKN2, RTL10, RTL8A, RTN2, RTN3, RTN4, RTN4IP1, RTN4R, RTRAF, RTTN, RUBCN, RUFY1, RUFY2, RUFY3, RUFY4, RUNDC1, RUNDC3B, RUSC1, RUSC1-AS1, RUSC2, RUSF1, RUSF1-DT, RUVBL1,
RUVBL1-AS1, RUVBL2, RWDD1, RWDD2A, RWDD2B, RWDD3, RWDD3-DT, RWDD4, RXRA, RXRB, RYK, S100A1, S100A10, S100A11, S100A13, S100A16, S100A9, S100PBP, S1PR2, S1PR4, SAAL1, SAC3D1, SACK1A, SACK1D, SACK1E,
SACK1F, SACK1G, SACK1H, SACM1L, SACS, SAE1, SAFB, SAFB2, SALL1, SALL2, SALL4, SAMD10, SAMD11, SAMD12, SAMD13, SAMD14, SAMD15, SAMD3, SAMD4A, SAMD4B, SAMD5, SAMHD1, SAMM50, SAMTOR, SANBR,
SAP130, SAP18, SAP25, SAP30, SAP30-DT, SAP30BP, SAP30L, SAP30L-AS1, SAPCD2, SAR1A, SAR1B, SARAF, SARDH, SARNP, SARS1, SARS2, SART1, SART3, SASH1, SAT1, SAT1-DT, SAT2, SATB2, SATB2-AS1, SAV1,
SAXO1, SAXO2, SAXO3, SAXO5, SAYSD1, SBDS, SBDSP1, SBF1, SBF2-AS1, SBNO1, SBNO1-AS1, SBNO2, SC5D, SCAANT1, SCAF1, SCAF11, SCAF4, SCAF8, SCAI, SCAMP1, SCAMP1-AS1, SCAMP2, SCAMP3, SCAMP4, SCAMP5,
SCAND1, SCAND3, SCAND3-AS1, SCAP, SCAPER, SCARB1, SCARB2, SCARF2, SCARNA13, SCARNA16, SCARNA17, SCARNA2, SCAT1, SCCPDH, SCD, SCG5, SCIRT, SCLT1, SCLY, SCMH1, SCMH1-DT, SCML1, SCML2, SCN1B, SCN4B,
SCN8A, SCN9A, SCNN1B, SCNN1G, SCO1, SCO2, SCOC, SCP2, SCRIB, SCRN2, SCRN3, SCTR-AS1, SCYL1, SCYL2, SDAD1P1, SDC1, SDC2, SDC3, SDCBP, SDCBP2, SDCBP2-AS1, SDCCAG8, SDE2, SDF2L1, SDF4,
SDHA, SDHAF1, SDHAF2, SDHAF3, SDHAF4, SDHAP2, SDHAP3, SDHAP4, SDHB, SDHD, SDK1, SDK2, SEC11A, SEC11C, SEC13, SEC14L1, SEC16A, SEC1P, SEC22A, SEC22B, SEC22C, SEC23A, SEC23A-AS1, SEC23B, SEC23IP,
SEC24A, SEC24C, SEC31A, SEC61A1, SEC61A2, SEC61B, SEC62, SEC63, SECISBP2, SECISBP2L, SECTM1, SEH1L, SEL1L, SEL1L3, SELENOF, SELENOH, SELENOI, SELENOM, SELENON, SELENOO, SELENOOLP, SELENOP, SELENOS, SELENOV, SELENOW,
SEMA3B, SEMA3D, SEMA3G, SEMA4A, SEMA4B, SEMA4C, SEMA4F, SEMA4G, SEMA5A, SEMA6A, SEMA7A, SENP1, SENP2, SENP3, SENP6, SENP7, SENP8, SEPHS1, SEPSECS, SEPTIN1, SEPTIN10, SEPTIN11, SEPTIN2, SEPTIN5, SEPTIN7,
SEPTIN7-DT, SEPTIN7P11, SEPTIN7P13, SEPTIN7P2, SEPTIN7P6, SEPTIN7P9, SEPTIN8, SEPTIN9, SEPTIN9-DT, SERAC1, SERBP1, SERF2, SERGEF, SERINC1, SERINC4, SERINC5, SERP1, SERPINA10, SERPINA4, SERPINA5, SERPINB1, SERPINB6, SERPINB8, SERPINB9, SERPIND1
